Disease: Aortic Aneurysm, Ruptured
Species: Homo sapiens
Database: DisGeNET, curated associations
UMLS: C0741160
Class: Disease or Syndrome

Associated genes (5):
- ATP7A (ATPase copper transporting alpha): score 0.50; CTD; 2 papers
- FBN1 (fibrillin 1): score 0.30; CTD; 1 papers
- MMP2 (matrix metallopeptidase 2): score 0.30; CTD; 1 papers
- MMP9 (matrix metallopeptidase 9): score 0.30; CTD; 1 papers
- VKORC1 (vitamin K epoxide reductase complex subunit 1): score 0.30; CTD; 1 papers
